# G/T mismatch-specific thymine-DNA glycosylase activity

Organism: Bos taurus
Source: Gene Ontology annotations
Aspect: molecular function
Evidence codes: IEA electronic annotation

Hydrolyzes mismatched double-stranded DNA and polynucleotides, releasing free thymine and leaving an apyrimidinic (AP) site.

Genes annotated directly (1):
- TDG (thymine DNA glycosylase): enables, IEA

Identifier: GO:0141016
Parent terms: is a pyrimidine-specific mismatch base pair DNA N-glycosylase activity
